Organism: Homo sapiens
Source: miEAA, NPInter mature

microRNAs (1):
hsa-miR-370-3p

microRNA set: CYP2D6
